# secretory granule-lysosome fusion

Organism: Gallus gallus
Source: Gene Ontology annotations
Aspect: biological process
Evidence codes: IBA biological aspect of ancestor

The cellular process that results in the fusion of secretory granules with lysosomes to form crinosomes.

Genes annotated directly (1):
- VAMP7 (vesicle associated membrane protein 7): involved in, IBA

Identifier: GO:0160156
Parent terms: is a vesicle fusion; part of crinophagy
